Pathway: The Oncogenic Action of 2-Hydroxyglutarate
Species: Rattus norvegicus
Database: SMPDB, Enrichment Map gene sets
Identifier: SMP0002291
Note: members projected from human orthologs

Genes (23):
- Aco1 (aconitase 1)
- Aco2 (aconitase 2)
- Cs (citrate synthase)
- Dhtkd1 (dehydrogenase E1 and transketolase domain containing 1)
- Dlat (dihydrolipoamide S-acetyltransferase)
- Dld (dihydrolipoamide dehydrogenase)
- Dlst (dihydrolipoamide S-succinyltransferase)
- Fh (fumarate hydratase)
- Gls2 (glutaminase 2)
- Idh1 (isocitrate dehydrogenase (NADP(+)) 1)
- Idh2 (isocitrate dehydrogenase (NADP(+)) 2)
- Idh3a (isocitrate dehydrogenase (NAD(+)) 3 catalytic subunit alpha)
- Idh3b (isocitrate dehydrogenase (NAD(+)) 3 non-catalytic subunit beta)
- Idh3g (isocitrate dehydrogenase (NAD(+)) 3 non-catalytic subunit gamma)
- Mpc1 (mitochondrial pyruvate carrier 1)
- Pc (pyruvate carboxylase)
- Pdhb (pyruvate dehydrogenase E1 subunit beta)
- Sdha (succinate dehydrogenase complex flavoprotein subunit A)
- Sdhb (succinate dehydrogenase complex iron sulfur subunit B)
- Sdhc (succinate dehydrogenase complex subunit C)
- Sdhd (succinate dehydrogenase complex subunit D)
- Suclg1 (succinate-CoA ligase GDP/ADP-forming subunit alpha)
- Suclg2 (succinate-CoA ligase GDP-forming subunit beta)
